# interleukin-23 binding

Organism: Sus scrofa
Source: Gene Ontology annotations
Aspect: molecular function
Evidence codes: IBA biological aspect of ancestor; IEA electronic annotation

Binding to interleukin-23.

Genes annotated directly (1):
- IL23R (interleukin 23 receptor): contributes to, IBA; IEA

Identifier: GO:0042019
Synonyms: IL-23 binding
Parent terms: is a cytokine binding
